GOCC_GOLGI_APPARATUS
Homo sapiens, MSigDB 2026.2.Hs, GO cellular component

Golgi apparatus

Exact source: GO:0005794

Members (1574):
A3GALT2, A4GALT, A4GNT, ABCA1, ABCA12, ABCA5, ABCA6, ABCA7, ABCB6, ABCC5, ABCG1, ABHD14A, ABO, ACAN, ACBD3, ACER2, ACER3, ACHE, ACO1, ACP3, ACSL3, ACTL7A, ADAM10, ADAM17, ADCY3,
ADRB2, AFTPH, AGBL4, AGPAT3, AGRN, AGRP, AGTRAP, AHSG, AIMP1, AKAP9, AKR7A2, AKR7A3, AKR7L, ALDH7A1, ANGEL1, ANGPTL3, ANK3, AOC3, AP1AR, AP1B1, AP1G1, AP1G2, AP1M1, AP1M2, AP1S1,
AP1S2, AP1S3, AP2A1, AP2B1, AP3B1, AP3B2, AP3D1, AP3M1, AP3M2, AP3S1, AP3S2, AP4B1, AP4E1, AP4M1, AP4S1, APBA1, APBA2, APBB2, APC2, APH1A, APH1B, APLP1, APOA5, APOE, APOH,
APOO, APP, AQP2, ARAP1, ARCN1, ARF1, ARF3, ARF4, ARF5, ARF6, ARFGAP1, ARFGAP2, ARFGAP3, ARFGEF1, ARFGEF2, ARFIP1, ARFIP2, ARFRP1, ARHGAP21, ARHGAP32, ARHGEF2, ARL1, ARL3, ARL5A, ARL5B,
ARL5C, ARMH3, ARRB1, ARSL, ASAH2, ASAP1, ASAP2, ATF6, ATF6B, ATG9A, ATG9B, ATL1, ATP11B, ATP1A1, ATP1A3, ATP2C1, ATP2C2, ATP6AP1, ATP6AP2, ATP6V0A2, ATP6V0B, ATP6V0C, ATP6V1A, ATP6V1D, ATP6V1F,
ATP6V1H, ATP7A, ATP7B, ATP8A1, ATP8A2, ATP8B1, ATP8B2, ATP8B3, ATP8B4, ATP9A, ATP9B, ATXN2, AVPR1B, AVPR2, AZIN2, B2M, B3GALNT1, B3GALNT2, B3GALT1, B3GALT2, B3GALT4, B3GALT5, B3GALT6, B3GALT9, B3GAT1,
B3GAT2, B3GAT3, B3GNT2, B3GNT3, B3GNT4, B3GNT5, B3GNT6, B3GNT7, B3GNT8, B3GNT9, B4GALNT1, B4GALNT2, B4GALNT3, B4GALNT4, B4GALT1, B4GALT2, B4GALT3, B4GALT4, B4GALT5, B4GALT6, B4GALT7, B4GAT1, BACE1, BACE2, BAIAP3,
BCAN, BCL9, BECN1, BEND5, BET1, BET1L, BGLAP, BGN, BICD1, BICD2, BIRC6, BIRC7, BLZF1, BMP1, BOK, BPNT2, BSDC1, BSG, BST2, C11orf24, C17orf75, C1GALT1, C1GALT1C1, C3, C6orf89,
CA4, CABP1, CABP2, CABP7, CACFD1, CADM4, CALN1, CALU, CAMK1G, CAMKMT, CAMSAP2, CANT1, CAPN2, CAPN8, CASD1, CAV1, CAV2, CAV3, CBFA2T3, CBL, CBLN3, CBY1, CCAR1, CCDC170, CCDC186,
CCDC88A, CCDC88B, CCDC91, CCNB2, CCNI, CD14, CD1E, CD274, CD2AP, CD33, CD36, CD55, CD59, CD74, CDC42, CDC50A, CDC50B, CDH1, CDIPT, CDK5RAP2, CEP57, CEP83, CEPT1, CERK, CERKL,
CERT1, CFB, CFP, CGA, CHAC1, CHIC2, CHID1, CHP1, CHPF, CHPF2, CHPT1, CHRNA3, CHST1, CHST10, CHST11, CHST12, CHST13, CHST14, CHST15, CHST2, CHST3, CHST4, CHST5, CHST6, CHST7,
CHST8, CHST9, CHSY1, CHSY3, CIB1, CIDEB, CIMAP3, CLASP1, CLASP2, CLBA1, CLCN3, CLCN5, CLEC16A, CLEC18A, CLEC18B, CLEC18C, CLEC2B, CLIC5, CLINT1, CLIP3, CLN3, CLN5, CLSPN, CLSTN1, CLSTN2,
CLSTN3, CLTA, CLTB, CLTC, CLTCL1, CLU, CLVS1, CLVS2, CNIH1, CNST, CNTNAP2, COG1, COG2, COG3, COG4, COG5, COG6, COG7, COG8, COL26A1, COLEC10, COP1, COPA, COPB1, COPB2,
COPE, COPG1, COPG2, COPZ1, COPZ2, COQ6, CORO7, CPE, CPQ, CPTP, CRACR2A, CREB3, CREB3L3, CREB3L4, CREG2, CRELD2, CRYZL2P-SEC16B, CSGALNACT1, CSGALNACT2, CSNK1D, CSPG4, CSPG5, CST3, CST7, CTLA4,
CUBN, CUL3, CUL7, CUX1, CXCL14, CYB5R2, CYTH1, CYTH2, CYTH3, CYTH4, DAG1, DAOA, DBI, DBNL, DCN, DDHD2, DEFA1, DEFA1B, DEFA3, DEFA4, DEFA5, DEFA6, DEFB1, DEFB103A, DEFB103B,
DEFB109D, DEFB4A, DENND4B, DENND4C, DENND5A, DHCR24, DHH, DHX58, DIPK2A, DKK2, DLG1, DNAAF6, DNM1L, DNM2, DNMBP, DOP1A, DOP1B, DPAGT1, DPY30, DRAM2, DRC4, DRD2, DSE, DSEL, DUSP26,
DYM, DYNAP, DYNC2H1, DYNC2LI1, DYNLT1, EBAG9, ECE2, EFHD1, EGFR, EIPR1, ELAPOR1, ELMOD1, ELMOD3, EMID1, EMP2, ENPP7, ENTPD4, ENTPD6, ENTPD7, ERC1, ERGIC1, ERGIC2, ERGIC3, ERO1A, ESR1,
EXOC3, EXT1, EXT2, EXTL1, EXTL2, EXTL3, F10, F2, F2R, F2RL1, F7, F8, F9, FAIM2, FAM114A1, FAM174B, FAM177A1, FAM20A, FAM20B, FAM20C, FAM234B, FAM241A, FAM3C, FAM91A1, FAT2,
FBXW8, FCGBP, FCMR, FEM1A, FER1L6, FES, FEZ1, FGD1, FGD2, FGD3, FGD4, FGD5, FGD6, FGF22, FGF23, FGF7, FGFR2, FGFR3, FGFR4, FGFRL1, FHDC1, FIBIN, FIG4, FKRP, FKTN,
FMOD, FNDC3A, FOLR1, FTCD, FURIN, FUT1, FUT2, FUT3, FUT4, FUT5, FUT6, FUT7, FUT8, FUT9, FZD5, FZD8, FZD9, GABARAP, GABARAPL1, GABARAPL2, GAD2, GAK, GAL3ST1, GAL3ST2, GAL3ST3,
GAL3ST4, GALNT1, GALNT10, GALNT11, GALNT12, GALNT13, GALNT14, GALNT15, GALNT16, GALNT17, GALNT18, GALNT2, GALNT3, GALNT4, GALNT5, GALNT6, GALNT7, GALNT8, GALNT9, GALNTL5, GALNTL6, GALT, GANAB, GARIN1A, GARIN1B,
GARIN3, GARIN4, GARIN5A, GAS6, GASK1A, GASK1B, GBA1, GBA2, GBF1, GBGT1, GBP1, GBP2, GBP3, GBP4, GBP5, GCC1, GCC2, GCNT1, GCNT2, GCNT3, GCNT4, GCNT7, GDF15, GDI1, GDI2,
GDNF, GFRA1, GFY, GGA1, GGA2, GGA3, GGNBP1, GGTA1, GIGYF2, GIMAP1, GIMAP7, GIMAP8, GJA1, GKAP1, GKN1, GLA, GLCE, GLG1, GLIPR2, GLT6D1, GLT8D1, GLT8D2, GNAI3, GNAQ, GNAS,
GNPNAT1, GNPTAB, GNPTG, GOLGA1, GOLGA2, GOLGA3, GOLGA4, GOLGA5, GOLGA6A, GOLGA6B, GOLGA6C, GOLGA6D, GOLGA6L7, GOLGA7, GOLGA7B, GOLGA8A, GOLGA8B, GOLGA8CP, GOLGA8DP, GOLGA8F, GOLGA8G, GOLGA8H, GOLGA8IP, GOLGA8J, GOLGA8K,
GOLGA8M, GOLGA8N, GOLGA8O, GOLGA8Q, GOLGA8R, GOLGA8S, GOLGA8T, GOLGB1, GOLIM4, GOLM1, GOLM2, GOLPH3, GOLPH3L, GOLT1A, GOLT1B, GOPC, GORAB, GORASP1, GORASP2, GOSR1, GOSR2, GPC1, GPC2, GPC3, GPC4,
GPC5, GPC6, GPER1, GPHRA, GPHRB, GPR107, GPR108, GPR143, GPSM1, GRB2, GRINA, GRM6, GRN, GSAP, HACE1, HAS1, HAS2, HAS3, HCK, HEATR5A, HEATR5B, HEPACAM2, HERC1, HFM1, HHAT,
HID1, HIP1, HLA-A, HLA-B, HLA-C, HLA-DPA1, HLA-DPB1, HLA-DQA1, HLA-DQA2, HLA-DQB1, HLA-DQB2, HLA-DRA, HLA-DRB1, HLA-DRB3, HLA-DRB4, HLA-DRB5, HLA-E, HLA-F, HLA-G, HLA-H, HOOK2, HOOK3, HPD, HRAS, HS2ST1,
HS3ST1, HS3ST2, HS3ST3A1, HS3ST3B1, HS3ST4, HS3ST5, HS3ST6, HS6ST1, HS6ST2, HS6ST3, HSPG2, HTR7, HTT, HUWE1, HYAL2, ICA1, IFNGR2, IFT20, IFT27, IFT57, IFT74, IGF2R, IHH, IL15, IL15RA,
IL17RD, INPP5B, INPP5E, INPP5K, INS, IRGM, ITGA5, ITM2A, ITM2B, ITM2C, JAKMIP2, JAKMIP3, KBTBD8, KCNA5, KCNIP3, KCNJ6, KDELR1, KDELR2, KDELR3, KDR, KERA, KIAA0319L, KIF13A, KIF1C, KIF20A,
KIFAP3, KLHL20, KLK11, KPNA2, KRAS, LACTB2, LALBA, LAMP2, LAP3, LAPTM4A, LARGE1, LARGE2, LAX1, LDLR, LDLRAD4, LEPROT, LFNG, LGI1, LGR5, LGR6, LHB, LIMK2, LIPG, LITAF, LLGL1,
LMAN1, LMAN1L, LMAN2, LMAN2L, LMTK2, LMTK3, LPCAT1, LPCAT2, LRBA, LRP1, LRP2, LRP6, LRPAP1, LRRC4, LRRK2, LST1, LTAP1, LTBR, LUM, LYN, LYPLA2, LYSET, LYSMD3, LYZ, LZTR1,
M6PR, MACF1, MALL, MALRD1, MAN1A1, MAN1A2, MAN1B1, MAN1C1, MAN2A1, MAN2A2, MANEA, MANEAL, MANSC1, MAP2K1, MAP2K2, MAP4K2, MAP6, MAP6D1, MAPK1, MAPK15, MAPK3, MAPK8IP3, MAPKAP1, MAPRE1, MARCHF1,
MARCHF2, MARCHF4, MARCHF8, MARCHF9, MASP2, MBOAT4, MBTPS1, MBTPS2, MCFD2, MFNG, MGAT1, MGAT2, MGAT3, MGAT4A, MGAT4B, MGAT4C, MGAT4D, MGAT5, MGAT5B, MIB2, MINK1, MLANA, MMD, MMD2, MME,
MMGT1, MMP11, MMP14, MMP16, MMP24, MOB4, MON2, MOSMO, MOSPD1, MPHOSPH9, MPIG6B, MPL, MPP4, MPPE1, MR1, MS4A4A, MS4A6A, MS4A6E, MS4A7, MSLN, MTCL2, MTOR, MTTP, MTUS1, MUC1,
MUC12, MUC13, MUC15, MUC16, MUC17, MUC19, MUC2, MUC20, MUC21, MUC3A, MUC4, MUC5AC, MUC5B, MUC6, MUC7, MUCL1, MYDGF, MYH9, MYMK, MYMX, MYO18A, MYO1B, MYO6, MYOC, NAA60,
NAGPA, NAPEPLD, NAPG, NBEA, NCALD, NCAM1, NCAN, NCOA7, NCS1, NCSTN, NDFIP1, NDFIP2, NDRG2, NDST1, NDST2, NDST3, NDST4, NECAB3, NEDD4, NEDD4L, NEDD9, NGF, NIPAL1, NLGN1, NLRP3,
NLRP5, NMNAT2, NMT2, NOS3, NOSIP, NOTCH1, NOTCH2, NOTCH3, NOTCH4, NPC1, NPY, NRAS, NSF, NSFL1C, NSG1, NSG2, NTN3, NTSR1, NUCB1, NUCB2, NUDT18, NXPE1, OAS2, OBSL1, OCIAD1,
OCIAD2, OCRL, OGN, OLFM3, OMD, OPALIN, OPRM1, OPTN, OSBP, OSBPL10, OSBPL11, OSBPL9, OTOF, OXR1, P3H2, PACS1, PAK4, PALS1, PANX2, PAQR3, PAQR4, PARM1, PARP12, PCSK1N, PCSK4,
PCSK5, PCSK6, PCSK7, PCSK9, PDCD10, PDE2A, PDE3B, PDE4DIP, PDE9A, PDGFA, PDGFB, PDGFC, PDGFD, PDGFRA, PDXDC1, PERP, PEX5, PGAP2, PGAP3, PGAP4, PHAF1, PHETA1, PHETA2, PHEX, PHTF1,
PI4K2A, PI4K2B, PI4KB, PICALM, PICK1, PIK3C2A, PIK3R1, PIKFYVE, PITPNB, PITPNM1, PJA2, PKD1, PKD2, PKDCC, PKHD1, PKMYT1, PKN3, PLA2G4A, PLA2G5, PLCE1, PLD1, PLD3, PLD4, PLD6, PLEKHA3,
PLEKHA8, PLEKHM3, PLIN3, PLK3, PLLP, PLOD1, PLOD2, PLOD3, PLPP3, PLSCR1, PMEL, PMEPA1, PNKD, PODXL2, POF1B, POFUT2, POFUT3, POFUT4, POMGNT1, POSTN, PPIL2, PPP1R15A, PPT1, PRAME, PRCD,
PRELP, PREPL, PRKCD, PRKCE, PRKCI, PRKD1, PRKD2, PRKG1, PRKN, PRMT5, PRNP, PROC, PROS1, PROZ, PRRC1, PSEN1, PSEN2, PSENEN, PSKH1, PSMG1, PTCH1, PTGDS, PTGES2, PTGFRN, PTPRN,
PXYLP1, PYCARD, QPCTL, QSOX1, QSOX2, RAB10, RAB11A, RAB11B, RAB11FIP3, RAB11FIP5, RAB12, RAB13, RAB14, RAB18, RAB19, RAB1A, RAB1B, RAB1C, RAB20, RAB21, RAB25, RAB26, RAB27A, RAB27B, RAB29,
RAB2A, RAB2B, RAB30, RAB31, RAB32, RAB33A, RAB33B, RAB34, RAB36, RAB37, RAB38, RAB39A, RAB39B, RAB3B, RAB3GAP1, RAB40A, RAB40C, RAB41, RAB43, RAB6A, RAB6B, RAB6C, RAB6D, RAB7B, RAB8A,
RAB9A, RABAC1, RABEPK, RABGAP1L, RABL3, RAC1, RAF1, RAP1GAP, RAP2A, RAPSN, RASEF, RASGRP1, RASIP1, RBFOX1, RBX1, RELCH, RER1, RETREG1, RFK, RFNG, RGP1, RGPD1, RGPD2, RGPD3, RGPD4,
RGPD5, RGPD6, RGPD8, RGS19, RGS20, RHBDD2, RHBDF1, RHBDF2, RHEB, RHO, RHOBTB3, RHOD, RHOU, RIC1, RIC3, RICTOR, RIPOR1, RNASEK, RND3, RNF115, RNF121, RNF122, RNF125, RNF128, RNF133,
RNF144A, RNF148, RNF149, RNF175, RNF183, RNF24, ROCK1, RP2, RPGR, RRAS2, RSAD2, RSC1A1, RTN1, RTN3, RUSC1, RXYLT1, S100A3, SACM1L, SAMD8, SAR1A, SAR1B, SART1, SCAMP1, SCAMP2, SCAMP3,
SCAMP4, SCAMP5, SCAP, SCARA3, SCARB2, SCFD1, SCLY, SCOC, SCRG1, SCYL1, SCYL2, SCYL3, SDC1, SDC2, SDC3, SDC4, SDF4, SEC14L1, SEC16A, SEC16B, SEC22B, SEC23A, SEC23IP, SECTM1, SELENOH,
SELENOI, SELENOK, SELENOM, SERINC3, SERINC5, SERPINA1, SFTA2, SGCA, SGCB, SGCD, SGCE, SGCZ, SGMS1, SGMS2, SGSM1, SGSM3, SH3BP5, SH3GL2, SH3GLB1, SH3RF1, SHH, SI, SLC10A7, SLC11A2, SLC16A13,
SLC18A3, SLC1A6, SLC22A13, SLC24A5, SLC26A11, SLC26A9, SLC29A3, SLC2A1, SLC2A13, SLC2A4, SLC30A1, SLC30A10, SLC30A5, SLC30A6, SLC30A7, SLC30A8, SLC33A1, SLC35A1, SLC35A2, SLC35A3, SLC35A4, SLC35A5, SLC35B1, SLC35B2, SLC35B3,
SLC35B4, SLC35C1, SLC35D1, SLC35D2, SLC35D3, SLC35D4, SLC35E1, SLC35E2A, SLC35E2B, SLC35E3, SLC35E4, SLC35F2, SLC35G2, SLC35G3, SLC35H1, SLC38A10, SLC39A11, SLC39A13, SLC39A7, SLC39A9, SLC50A1, SLC66A2, SLC6A4, SLC71A1, SLC9A7,
SLC9A8, SLC9D1, SMO, SMPD3, SMPD4, SNAP25, SNAP29, SNAPIN, SNX1, SNX17, SNX32, SNX9, SOD3, SORCS1, SORL1, SORT1, SOST, SPAG17, SPATA16, SPEF2, SPG21, SPINT2, SPP1, SPPL2B, SPPL3,
SPRING1, SPRR3, SREBF1, SREBF2, SRGN, SSPN, ST3GAL1, ST3GAL2, ST3GAL3, ST3GAL4, ST3GAL5, ST3GAL6, ST6GAL1, ST6GAL2, ST6GALNAC1, ST6GALNAC2, ST6GALNAC3, ST6GALNAC4, ST6GALNAC5, ST6GALNAC6, ST8SIA1, ST8SIA2, ST8SIA3, ST8SIA4, ST8SIA5,
ST8SIA6, STC2, STEAP2, STEAP4, STING1, STIP1, STK16, STK24, STK25, STK26, STMN2, STMN3, STMN4, STRN3, STS, STX10, STX11, STX12, STX16, STX18, STX4, STX5, STX6, STX8, SULF1,
SULF2, SUN5, SURF4, SVIP, SYAP1, SYBU, SYN1, SYNDIG1L, SYNE1, SYNRG, SYS1, SYT1, SYT11, SYT4, TANGO2, TAPBP, TAPBPL, TAS2R16, TBC1D1, TBC1D14, TBC1D20, TBC1D22A, TBC1D22B, TBC1D23, TBC1D4,
TBC1D5, TCP1, TENM1, TENM2, TEPSIN, TEX261, TGDS, TGFB1, TGFBI, TGM4, TGOLN2, TICAM2, TIMM50, TJAP1, TLCD3B, TLR1, TLR2, TLR3, TLR6, TLR7, TLR8, TLR9, TM9SF2, TM9SF4, TMBIM1,
TMBIM4, TMC6, TMC8, TMCO1, TMED1, TMED10, TMED2, TMED3, TMED4, TMED5, TMED6, TMED7, TMED9, TMEM115, TMEM130, TMEM132A, TMEM165, TMEM167A, TMEM167B, TMEM181, TMEM209, TMEM230, TMEM43, TMEM45B, TMEM50B,
TMEM59, TMEM59L, TMEM79, TMEM87A, TMEM87B, TMF1, TNFRSF10A, TNFRSF1A, TNKS, TNKS2, TOM1L1, TPP1, TPPP, TPST1, TPST2, TPTE2, TRAF3IP3, TRAPPC1, TRAPPC10, TRAPPC11, TRAPPC12, TRAPPC13, TRAPPC14, TRAPPC2, TRAPPC2B,
TRAPPC2L, TRAPPC3, TRAPPC3L, TRAPPC4, TRAPPC5, TRAPPC6A, TRAPPC6B, TRAPPC8, TRAPPC9, TRIM23, TRIM3, TRIM7, TRIP10, TRIP11, TRPM4, TSC2, TSNAX, TTC3, TTPAL, TVP23A, TVP23B, TVP23C, TXNDC8, UBA5, UBIAD1,
UBXN2A, UBXN2B, UGCG, UMOD, UNC13B, UNC50, UNC93B1, USO1, USP32, USP33, USP6, USP6NL, UST, UXS1, VAC14, VAMP2, VAMP3, VAMP4, VAMP5, VAMP7, VAPA, VAPB, VCAM1, VCAN, VCPIP1,
VEGFA, VGF, VIPAS39, VPS13A, VPS13B, VPS33B, VPS41, VPS45, VPS51, VPS52, VPS53, VPS54, VRK1, VTI1A, VTI1B, VTN, WDR11, WDR44, WDR77, WHAMM, WIPI1, WLS, WNT1, WNT3, WNT3A,
WNT4, WNT5A, WNT5B, WNT6, WNT7A, WNT7B, WSCD1, WSCD2, WWOX, XYLT1, XYLT2, YES1, YIF1A, YIF1B, YIPF1, YIPF2, YIPF3, YIPF4, YIPF5, YIPF6, YIPF7, YKT6, ZDHHC1, ZDHHC11, ZDHHC11B,
ZDHHC12, ZDHHC13, ZDHHC14, ZDHHC15, ZDHHC16, ZDHHC17, ZDHHC18, ZDHHC19, ZDHHC2, ZDHHC20, ZDHHC21, ZDHHC22, ZDHHC23, ZDHHC24, ZDHHC3, ZDHHC4, ZDHHC5, ZDHHC6, ZDHHC7, ZDHHC8, ZDHHC9, ZFPL1, ZFYVE1, ZG16
